Organism: Mus musculus
Source: miEAA, miRWalk GO mature

microRNAs (5):
mmu-miR-34b-5p, mmu-miR-15a-5p, mmu-miR-30e-5p, mmu-miR-324-3p, mmu-miR-26a-5p

microRNA set: GO0004366 glycerol 3 phosphate o acyltransferase activity
